Cell migration and invasion through p75NTR
Homo sapiens, miEAA, miRPathDB WikiPathways mature

microRNAs (40):
- hsa-miR-124-3p
- hsa-miR-124-5p
- hsa-miR-126-3p
- hsa-miR-133a-5p
- hsa-miR-133b
- hsa-miR-143-3p
- hsa-miR-146b-5p
- hsa-miR-155-5p
- hsa-miR-16-1-3p
- hsa-miR-184
- hsa-miR-200c-3p
- hsa-miR-203a-5p
- hsa-miR-204-5p
- hsa-miR-2054
- hsa-miR-206
- hsa-miR-21-5p
- hsa-miR-210-3p
- hsa-miR-22-3p
- hsa-miR-221-3p
- hsa-miR-224-5p
- hsa-miR-2392
- hsa-miR-2861
- hsa-miR-296-5p
- hsa-miR-29a-3p
- hsa-miR-29b-1-5p
- hsa-miR-29b-3p
- hsa-miR-29c-3p
- hsa-miR-31-5p
- hsa-miR-365a-3p
- hsa-miR-451a
- hsa-miR-4720-3p
- hsa-miR-4804-3p
- hsa-miR-483-3p
- hsa-miR-491-5p
- hsa-miR-5004-3p
- hsa-miR-6768-3p
- hsa-miR-6825-5p
- hsa-miR-6839-3p
- hsa-miR-708-5p
- hsa-miR-7158-5p
